Gene list: neuromast development (GO:0048884)
Species: Danio rerio
Database: FishEnrichr library GO Biological Process GeneRIF Predicted zscore
Set type: genes predicted for the term from their co-expression with genes already linked to it

Genes (76):
col1a1a, spred2b, hnf1ba, pdgfra, fbn3, wnt5b, crabp2a, disp1, frem1a, lrp5, pdgfrb, col12a1b, ldb2a, and2, satb2, creb3l2, aqp3a, foxc1b, sfrp2, ren, mmp15b, jag1b, pdlim5a, hey1, dlx5a,
mmp14a, abrab, mul2, klf2b, bmp2a, gli2a, and1, dlx2a, sox5, prdm5, hmcn2, egfra, tgfb1a, yap1, lum, vap, flot2a, jdp2b, igf1rb, cdon, fgfr2, plod1a, fgfrl1b, twsg1a, boc,
csrp1a, tfap2c, fbln1, col1a1b, klf6a, adgra2, quob, ednraa, col12a1a, slc5a12, adgrg6, slc4a2a, lrp2a, mmp2, ddit3, hapln1a, mmp11a, twist3, fgf10a, pax9, zbtb16a, dlx3b, itga8, slc26a6l1, abcc6a,
hes1
